Organism: Homo sapiens
Source: Harmonizome dataset COMPARTMENTS Text-mining Protein Localization Evidence Scores
Set type: cellular component
Association: protein-cellular component associations from automated text-mining of biomedical literature
Measurement: association by text-mining

Genes (14):
WDR5 SETD1A SETD1B ATAD2 KMT2B HOXD9 HOXA9 SUZ12 PKN1 EZH2 PCLAF H3-7 H3-3A H3-3B

Set: mll1 complex
A protein complex that can methylate lysine-4 of histone H3. MLL1/MLL is the catalytic methyltransferase subunit, and the complex also contains the core components ASH2L, HCFC1/HCF1 WDR5 and RBBP5. (Gene Ontology, GO_0071339)
